levacetylmethadol pharmacodynamics pathway
Homo sapiens, Rat Genome Database Pathway Ontology annotations

The pathway of levacetylmethadol-target interaction and of the biochemical or physiological responses to drug. The drug acts as a mu-receptor agonist. Genetic variations can cause differences in the response of the organism to the drug.

Identifier: PW:0002553
Parent terms: is a levacetylmethadol drug pathway
Evidence codes: EXP inferred from experiment

Genes annotated directly: EXP from SMPDB (30):
- ADRA1A (adrenoceptor alpha 1A)
- ATP1A1 (ATPase Na+/K+ transporting subunit alpha 1)
- ATP1A2 (ATPase Na+/K+ transporting subunit alpha 2)
- ATP1A3 (ATPase Na+/K+ transporting subunit alpha 3)
- ATP1A4 (ATPase Na+/K+ transporting subunit alpha 4)
- ATP1B1 (ATPase Na+/K+ transporting subunit beta 1)
- ATP1B2 (ATPase Na+/K+ transporting subunit beta 2)
- ATP1B3 (ATPase Na+/K+ transporting subunit beta 3)
- ATP1B4 (ATPase Na+/K+ transporting family member beta 4)
- CACNA1A (calcium voltage-gated channel subunit alpha1 A)
- CACNA2D2 (calcium voltage-gated channel auxiliary subunit alpha2delta 2)
- CACNB1 (calcium voltage-gated channel auxiliary subunit beta 1)
- CHRNA4 (cholinergic receptor nicotinic alpha 4 subunit)
- CHRNB2 (cholinergic receptor nicotinic beta 2 subunit)
- DRD1 (dopamine receptor D1)
- FXYD2 (FXYD domain containing ion transport regulator 2)
- GRIN1 (glutamate ionotropic receptor NMDA type subunit 1)
- GRIN2A (glutamate ionotropic receptor NMDA type subunit 2A)
- GRIN3A (glutamate ionotropic receptor NMDA type subunit 3A)
- HTR1A (5-hydroxytryptamine receptor 1A)
- KCND2 (potassium voltage-gated channel subfamily D member 2)
- KCNIP2 (potassium voltage-gated channel interacting protein 2)
- OPRM1 (opioid receptor mu 1)
- PCSK2 (proprotein convertase subtilisin/kexin type 2)
- POMC (proopiomelanocortin)
- SCN10A (sodium voltage-gated channel alpha subunit 10)
- SCN1B (sodium voltage-gated channel beta subunit 1)
- SLC6A2 (solute carrier family 6 member 2)
- SLC6A3 (solute carrier family 6 member 3)
- SLC6A4 (solute carrier family 6 member 4)
